Disease: Clubbing
Species: Homo sapiens
Database: DisGeNET, all sources
UMLS: C0149651
Class: Sign or Symptom

Score 0.1 to 0.3 (26):
- HPGD (15-hydroxyprostaglandin dehydrogenase)
- SLCO2A1 (solute carrier organic anion transporter family member 2A1)
- CFTR (CF transmembrane conductance regulator)
- ACVRL1 (activin A receptor like type 1)
- ENG (endoglin)
- ERCC2 (ERCC excision repair 2, TFIIH core complex helicase subunit)
- ERCC3 (ERCC excision repair 3, TFIIH core complex helicase subunit)
- FLNB (filamin B)
- GTF2E2 (general transcription factor IIE subunit 2)
- SMAD4 (SMAD family member 4)
- MARS1 (methionyl-tRNA synthetase 1)
- SCNN1A (sodium channel epithelial 1 subunit alpha)
- SCNN1B (sodium channel epithelial 1 subunit beta)
- SCNN1G (sodium channel epithelial 1 subunit gamma)
- SFTPB (surfactant protein B)
- SFTPC (surfactant protein C)
- STK11 (serine/threonine kinase 11)
- TCF4 (transcription factor 4)
- TERT (telomerase reverse transcriptase)
- RNF113A (ring finger protein 113A)
- CDC45 (cell division cycle 45)
- SMARCAD1 (SNF2 related chromatin remodeling ATPase with DExD box 1)
- MPLKIP (M-phase specific PLK1 interacting protein)
- GTF2H5 (general transcription factor IIH subunit 5)
- MUC5B (mucin 5B, oligomeric mucus/gel-forming)
- SFTPA2 (surfactant protein A2)

Score below 0.1, mostly text-mined (6):
COMP CYP2D6 MATN3 PPARG SHBG PLF
